Organism: Homo sapiens
Source: Harmonizome dataset GO Molecular Function Annotations 2025
Set type: molecular function
Association: gene-molecular function associations from curated gene annotations
Measurement: association by literature curation

Genes (8):
NAA10, NAA11, NAA20, NAA30, NAA40, NAA50, NAA60, NAA80

Set: protein-N-terminal amino-acid acetyltransferase activity
Link: http://amigo.geneontology.org/amigo/term/GO:0004596
